Compound: BENZALDEHYDE
Species: Homo sapiens
Database: Probes & Drugs

Targets (4):
- BOTA: biochemical pActivity 5.54
- CYP2A5: biochemical pActivity 5.48
- CYP2A6 (cytochrome P450 family 2 subfamily A member 6): biochemical pActivity 5.41
- ALDH1A1 (aldehyde dehydrogenase 1 family member A1): biochemical pActivity 5.5
